Relations of Homo sapiens DUX4L7 in curated interaction databases, through Pathway Commons

DUX4L7 interacts with AP2B1 (IntAct) [PMID 35044719].